Disease: ankylosing spondylitis 1
Species: Mus musculus
Database: Alliance of Genome Resources disease annotations
Description: A ankylosing spondylitis that has material basis in variation in the HLA-B27 allele on chromosome 6p21.3.
Identifier: DOID:0080603
Synonyms: SPDA1
Parent terms: is a ankylosing spondylitis
Evidence codes: IEA electronic annotation

Associated genes (17):
- H2-Q6 (histocompatibility 2, Q region locus 6): implicated via orthology, IEA based on HLA-B (Hsa)
- B2m (beta-2 microglobulin): implicated via orthology, IEA based on B2M (Hsa)
- H2-Q7 (histocompatibility 2, Q region locus 7): implicated via orthology, IEA based on HLA-B (Hsa)
- H2-K1 (histocompatibility 2, K1, K region): implicated via orthology, IEA based on HLA-B (Hsa)
- H2-M10.2 (histocompatibility 2, M region locus 10.2): implicated via orthology, IEA based on HLA-B (Hsa)
- H2-Q10 (histocompatibility 2, Q region locus 10): implicated via orthology, IEA based on HLA-B (Hsa)
- H2-Q1 (histocompatibility 2, Q region locus 1): implicated via orthology, IEA based on HLA-B (Hsa)
- H2-M3 (histocompatibility 2, M region locus 3): implicated via orthology, IEA based on HLA-B (Hsa)
- H2-L (histocompatibility 2, D region locus L): implicated via orthology, IEA based on HLA-B (Hsa)
- H2-D1 (histocompatibility 2, D region locus 1): implicated via orthology, IEA based on HLA-B (Hsa)
- H2-M10.1 (histocompatibility 2, M region locus 10.1): implicated via orthology, IEA based on HLA-B (Hsa)
- H2-M2 (histocompatibility 2, M region locus 2): implicated via orthology, IEA based on HLA-B (Hsa)
- H2-M10.4 (histocompatibility 2, M region locus 10.4): implicated via orthology, IEA based on HLA-B (Hsa)
- H2-T23 (histocompatibility 2, T region locus 23): implicated via orthology, IEA based on HLA-B (Hsa)
- H2-Q8 (histocompatibility 2, Q region locus 8): implicated via orthology, IEA based on HLA-B (Hsa)
- H2-Q2 (histocompatibility 2, Q region locus 2): implicated via orthology, IEA based on HLA-B (Hsa)
- H2-Q4 (histocompatibility 2, Q region locus 4): implicated via orthology, IEA based on HLA-B (Hsa)
